activation of innate immune response
Mus musculus, Gene Ontology annotations

Any process that initiates an innate immune response. Innate immune responses are defense responses mediated by germline encoded components that directly recognize components of potential pathogens. Examples of this process include activation of the hypersensitive response of Arabidopsis thaliana and activation of any NOD or TLR signaling pathway in vertebrate species.

Identifier: GO:0002218
Parent terms: is a activation of immune response; is a positive regulation of innate immune response
Child terms with annotated genes: innate immune response-activating signaling pathway (211)
Aspect: biological process
Evidence codes: IBA biological aspect of ancestor; IDA direct assay; IEA electronic annotation; IMP mutant phenotype; ISO sequence orthology; ISS sequence or structural similarity

Genes annotated directly (23):
- Aim2 (absent in melanoma 2): involved in, IDA PMID:19158676; IEA; IBA; ISO
- Cgas (cyclic GMP-AMP synthase): involved in, IMP PMID:23258413; IDA PMID:23929945; IDA PMID:24077100; IDA PMID:29426904; 6 more
- Gbp2 (guanylate binding protein 2): involved in, IMP PMID:24739961
- Gbp2b (guanylate binding protein 2b): involved in, IMP PMID:24739961
- Gbp3 (guanylate binding protein 3): involved in, IMP PMID:24739961
- Gbp5 (guanylate binding protein 5): involved in, IMP PMID:24739961
- Gbp7 (guanylate binding protein 7): involved in, IMP PMID:24739961
- Hsp90aa1 (heat shock protein 90, alpha (cytosolic), class A member 1): involved in, ISS; IEA
- Ikbke (inhibitor of kappaB kinase epsilon): involved in, IBA
- Mavs (mitochondrial antiviral signaling protein): involved in, ISS; ISO
- Nlrc4 (NLR family, CARD domain containing 4): involved in, IMP PMID:16648852
- Nlrp1a (NLR family, pyrin domain containing 1A): involved in, IBA
- Nlrp1b (NLR family, pyrin domain containing 1B): involved in, IBA
- Pycard (PYD and CARD domain containing): involved in, IMP PMID:19158675; IBA; IEA
- Rbm14 (RNA binding motif protein 14): involved in, IEA
- Sting1 (stimulator of interferon response cGAMP interactor 1): involved in, IMP PMID:21947006; IMP PMID:23258412; IDA PMID:23910378; IEA; 2 more
- Tbk1 (TANK-binding kinase 1): acts upstream of or within, IMP PMID:15661922 | involved in, IBA; IEA; ISO
- Tlr4 (toll-like receptor 4): acts upstream of or within, IMP PMID:15661922
- Tlr7 (toll-like receptor 7): involved in, IEA
- Tlr9 (toll-like receptor 9): involved in, IDA PMID:25686612; IEA
- Zbp1 (Z-DNA binding protein 1): involved in, IDA PMID:32200799; IDA PMID:32296175; IMP PMID:32350114; IMP PMID:33109609
- Zcchc3 (zinc finger, CCHC domain containing 3): involved in, IMP PMID:30135424; IMP PMID:30193849; IEA; IBA; 1 more
- Znfx1 (zinc finger, NFX1-type containing 1): involved in, IMP PMID:31685995

Genes annotated directly: involved in, IEA; IBA (11):
- Ifi203 (interferon activated gene 203)
- Ifi204 (interferon activated gene 204)
- Ifi205 (interferon activated gene 205)
- Ifi206 (interferon activated gene 206)
- Ifi207 (interferon activated gene 207)
- Ifi208 (interferon activated gene 208)
- Ifi209 (interferon activated gene 209)
- Ifi211 (interferon activated gene 211)
- Ifi213 (interferon activated gene 213)
- Ifi214 (interferon activated gene 214)
- Mndal (myeloid nuclear differentiation antigen like)

Genes annotated directly: involved in, IEA; ISO (9):
Matr3 Prkdc Sin3a Nono Pspc1 Hmgb1 Xrcc5 Sfpq Hexim1

Genes annotated directly: involved in, ISS; IEA; ISO (4):
Casp6, Nlrp10, Pqbp1, Tomm70a

Genes annotated directly: involved in, ISO (6):
Trim12c Trim30a Trim30c Trim30d Trim5 Xrcc6

Complexes and other annotated entities (1):
- Sting complex: involved in, IDA PMID:23910378

Further genes annotated to more specific terms (199):
Kcnj8, Nr1h4, Sec14l1, Oas1e, Irf3, Masp1, Klrd1, Tlr1, Irf5, Masp2, Rab11fip2, Rnf144a, Rnf170, Nmi, Dpp9, Rnf115, Lrrc19, Map3k20, Epg5, Ddx3x, Oas1d, Ywhae, Ly96, Zdhhc18, Chuk,
Rftn1, C1qtnf4, Akt1, Tarbp2, Nod1, Naglu, Clpb, Brcc3, Mapk11, Zdhhc1, Tlr6, Rigi, Ripk2, Ddx41, Abhd17a, Pepd, Trim3, Mefv, Src, Reg3g, Gsdmd, Gdi1, Myd88, Dpp8, Rnf7,
Washc4, Trim65, Btk, Phb1, Unc93b1, Nfkbia, Cd300lf, Rnf185, Phb2, Frk, Ap3b1, Aurkb, Mapkapk3, Zdhhc9, Gm12610, Ufl1, Tyrobp, Clec4e, Ddx39a, Steep1, Armh3, Xpnpep1, Klre1, Lrrfip2, Lacc1,
Inava, Traf3ip3, Nod2, Ccdc92, Ticam2, Tlr11, Klri1, Tnip1, Clec4n, Tifa, Syk, Marchf5, Hspd1, Nagk, Tax1bp1, Letmd1, Rps6ka3, Tifab, Tril, Klrk1, Cd274, Nlrp6, Dhx58, Mapkapk2, Cmtm7,
Ddx56, Tlr2, Tlr8, Cd86, Plcg2, Rictor, Cpt1a, Mapk14, Rnf135, Ffar2, Mapk8, S100a14, Havcr2, Ecsit, Ifih1, Irf7, Elp6, Mbl2, Tab1, Oas1h, Nfkbiz, Rela, Znrf4, Ticam1, Irgm1,
Banf1, Tnf, Trim31, Map3k7, Znrf1, Bcl10, Ranbp2, Lyplal1, Cd14, Oas1a, Prkce, Fcnb, Lats1, Nlrp3, Oas1c, Pcbp2, Lyn, Brcc3dc, Irak4, Irak1, Tnip2, Lsm14a, Zdhhc5, Igtp, Klri2,
Becn1, Fcna, Zdhhc4, Gkn2, Gusb, Otulin, Tmem126a, Kat5, Itch, Map2k3, Xiap, Rnf34, Trim56, Irf2, Ppp6c, Tnip3, Trex1, Fosl1, Tlr3, Scimp, Trim32, Traf6, Clec7a, Csnk1a1, Sqstm1,
Pik3ap1, Oas3, Traf3, Aars2, Irf1, Spsb3, Alpk1, Irgm2, Cav1, Tlr13, Tlr5, Rab13, Oas1f, Map2k6, Irak2, Ptpn6, Casp1, Ipo5, Nek7, Tirap, Trim25, Tlr12, Lbp, Cul5
